Organism: Mus musculus
Source: Gene Ontology annotations
Aspect: biological process
Evidence codes: IMP mutant phenotype; ISO sequence orthology; ISS sequence or structural similarity

Genes annotated directly (3):
- Ptn (pleiotrophin): involved in, ISS; ISO
- Matn2 (matrilin 2): acts upstream of or within, IMP PMID:19295126
- Fas (Fas cell surface death receptor): involved in, ISO

GO term: dendrite regeneration
The regrowth of dendrites in response to their loss or damage.
Identifier: GO:0031104
Parent terms: is a dendrite development; is a neuron projection regeneration
